Organism: Homo sapiens
Source: Harmonizome dataset CTD Gene-Disease Associations (part 2 of 3)
Set type: disease
Association: gene-disease associations by manual literature curation
Measurement: association by literature curation

Genes, continued:
ITGAE, CBLL1, MRPL13, KDSR, P2RY14, SCX, RCOR2, PLXNC1, VIL1, CDON, FAM110B, TCEAL8, MAD1L1, ASB13, SOX13, DNER, ADAMTS2, RAB15, KIFAP3, STRN3, DDX3Y, PHF14, UGT1A8, SLC10A1, PSMB3,
HSD17B3, EEF1G, ISG20, PAICS, IL7, PRKD1, TSLP, CMPK2, TIMM10B, RIGI, GALE, IL2RG, FTCD, NRTN, ACOT7, TOPBP1, TNFRSF11A, PRKCZ, COL9A1, CUZD1, ESAM, TSN, GGNBP2, PLEKHG2, GTF2E2,
GADD45B, SDF2L1, SMAD1, MT1E, SHH, CD63, SLC66A3, MXRA8, RAMP3, SH3BGRL3, ATP6V0E2, PHTF2, DSTN, RAN, CENPF, RAD50, GGT1, TLL2, NEURL3, EEF1A2, COX6A2, UBE2D3, KRT15, CLCA1, GNG11,
CSE1L, PRKAB1, GAS7, ORC1, TSPAN8, A2M, PSMB1, KRT5, PRKG1, DHRS4, HTR7, IFNB1, RXRG, TOP1, VEGFC, SULT1D1P, KLK8, CYP26B1, PVR, BCO1, CD5L, CAMK2B, AMOTL2, SCAF11, IMPACT,
RUFY3, TRIM25, ITPK1, TMEM45B, AGPAT4, NRXN3, SLC39A11, FBLIM1, TNK2, BACE2, TINAGL1, PLIN4, SARAF, PDE9A, CYB561, OXR1, NDC80, ADCY5, P2RX4, ADARB1, GRINA, KCNK1, ATP5F1E, PDCD5, IL10RB,
CRELD2, SNX10, EIF2S2, TRIB2, DAXX, KLKB1, HEPH, PSIP1, RHOQ, NPR1, PCOLCE, ELOVL2, ITGAM, PLA2G2D, LMOD1, NDFIP2, LY75, RTN2, MED28, CNTFR, ADRA2A, CD55, ERBB3, MMP14, PSAP,
GRIN2C, HAS2, GNAI1, S100P, BCHE, HNRNPA3, FBXO30, ATP5IF1, ABHD2, MMUT, NABP1, NFE2L1, SERTAD1, SPARCL1, NFATC3, NCAPD2, PDSS1, SOSTDC1, ARL3, NECTIN1, ADSS1, HSPB3, BAG4, BMP2K, SLC51A,
TMEM45A, HIPK3, PNKD, CAMK1D, MFAP2, TFB1M, SLC15A4, ZCCHC7, SNRPN, AMPH, SLC45A3, NAIP, COPE, SIVA1, ANO1, RAD17, GSTZ1, IL23A, MAP2K4, SLC25A4, FOSB, CAMKK2, CDC34, ARNT2, MAPK11,
RAPGEF4, PAPPA, CACYBP, SGO1, MFAP4, IMPA2, ABCC9, THBD, RND1, GOLGA8A, ELAC2, FBXL3, SETD7, SGCG, ANKH, ABI3BP, FAM89A, SYNGR3, B3GALNT2, DPF1, CLEC3B, SEMA3F, ABHD15, SFR1, RSPO2,
ART3, HLA-DQB1, IFT88, CITED4, SLC38A3, FJX1, LIMK2, BANF1, GHRH, PPP5C, NPDC1, MYL7, PEG3, CA8, AGTRAP, PCOLCE2, PLEKHO1, IRF5, PTP4A3, PLEKHA5, TIFA, ST3GAL4, PSMB6, UNC5B, RASA1,
RASGRP1, TFAP2A, GRIA3, PMEPA1, AK3, EIF3A, SLC10A2, CHRNB2, GYS2, LGALS8, CRK, CA12, EIF4G2, FDX1, COL7A1, SYK, RUNX3, SOAT1, GPSM2, IL24, NR5A2, APOD, HMOX2, MAPK10, PPP1R12A,
CRAT, ITGA3, ACSS2, DSP, NASP, ABHD4, SLC7A7, TSC1, CYGB, RPS3A, CYP2F1, SLC17A7, PRTN3, RNASET2, SALL1, MEN1, AQP5, FNDC4, PDCD2, GRIK5, CNDP2, BORA, CTPS2, RASSF2, SGO2,
EIF4G3, DSG2, PDLIM4, PHLDB1, SOAT2, TMOD1, GIPC1, SELE, RSF1, TAF5, NTNG2, ZNF395, MYO9A, AFMID, A1BG, ARAP3, ADCYAP1R1, SIX5, ING4, SMC5, USP4, DDAH1, ACOT2, SLC22A3, MSH2,
MT3, NAT8, YWHAH, SYNE1, CCN3, CH25H, KRT14, FZD7, MAP4K4, TSHR, CRIP2, CCL8, PTMS, UQCRC1, CLDN5, ATP2B4, HTRA2, NFIC, IKBKG, ABCG8, LIG1, MAP3K8, ATF5, PTGER3, ALPP,
FAM20C, RGS17, PTPRZ1, FGF13, ABCD2, MMP15, WNT5B, SESN3, MYO1D, GABPA, DEGS1, SAP18, PDE1A, SASH1, TOX3, SATB1, TMEM138, GCOM1, TLCD2, PRAP1, PADI1, CORO2B, USP20, TREX2, ITGB3,
DCT, NFKBIE, PPIA, OTC, QSOX1, UBD, H2BC21, LAPTM5, SHC1, ELAVL1, CACNA1G, MT-CO2, ACSL6, HAO2, GPC6, NADK2, CTSF, FIBIN, URI1, GLOD4, CERS6, NIFK, NLRP12, MAP4K2, SLFN5,
ATN1, CILP, MYH7, EGLN3, SLC17A6, ZFHX3, SPRED1, MRAP, ITM2B, RAD51B, GNA14, NEK4, CTNND2, DLG4, RETREG1, PIPOX, NPTX1, JDP2, EHBP1, EHD4, BNIP2, TIMM23, PTPRR, RBBP7, IQGAP3,
SCAMP1, ASRGL1, PARVA, OPTN, SLC4A1, ALDH5A1, CXADR, STAT5B, DKC1, CSAD, SLIT2, TOP2B, FBN2, ETV5, DNAJA2, KIF22, TNFAIP6, CDKN2B, NR1H2, IDE, CCNL1, ATP5MC1, SUCLG1, HADHA, EXO1,
KRAS, SLC11A2, KPNA5, LAMB1, GLDC, TRIM2, DCK, NT5DC2, CHI3L1, EMP3, IL1RAP, PSMB10, NIBAN1, TAGLN2, RPS27L, ETHE1, MEIS2, FXR1, DOCK8, BMPER, KCNK2, TBK1, CALML4, KHK, MAP3K4,
ELK3, SHISA2, ESPN, CYP4A11, WFS1, CD163, RPL41, GCAT, USP7, HAO1, NEK2, C1QB, YWHAZ, RASA2, FANCB, B4GALNT1, SUCNR1, MANSC1, CCDC50, CIB1, JAM3, ZFP37, RDH16, ACAD8, ELMOD3,
MRPL24, DDX27, SMARCAL1, ATP11C, SOX3, HOXC6, THOC1, BCCIP, HPS1, UGT1A7, OGG1, CTNNA1, HNRNPH1, DHX38, ILK, MTSS1, PGRMC1, EDC3, KRT79, ASPHD1, VBP1, RNF185, SRPK3, MEF2C, PTX3,
TGIF1, MSMB, MRPS18B, AMIGO2, TUBA8, MATN2, CDCA7L, NHERF2, EXOSC8, COL5A3, FXYD1, TDRD7, KCNB1, PDLIM3, SELPLG, NFE2L3, WNT11, LACTB2, FAM162A, SEC62, PLA2G7, COX5A, SIRPA, CDH13, H2AZ1,
PYGM, SFTPC, SLCO1B3, SORL1, PTN, HPSE, OGFR, HOXA13, CHST11, RNF125, CBX2, RARS1, MYF5, TMCC3, CLP1, IFI16, HNRNPH2, SLC49A4, G6PC3, CAB39L, RAB2A, IL17RA, NXPH3, PRELP, RPL22L1,
FAM168A, FAR2, TEX261, DOK2, BCAN, STAT5A, CSTB, NEFH, PDK2, DST, PRKACA, BAMBI, EGLN1, MED1, TPO, SLC39A4, BEX3, PMM1, IER5L, ITPKA, PITX2, MSI2, DCBLD2, DEFB1, PLEKHA6,
SLC9A3, APOBEC3B, CREM, PIR, ERCC1, TXNL1, BCL2L2, ANXA6, AMBP, LAMA3, LAMA5, ADRB1, GNMT, CHAT, GATM, HEXB, CIP2A, SAMD5, KCNF1, RSPRY1, ALPK3, GMIP, FAM216A, FRRS1, FOXI1,
DNAJC4, CPED1, FBXO25, ZNF608, SCN1A, PSMD8, DACT2, ARL4C, CENPN, CAP2, PRKAB2, KCNJ3, PCLAF, ADAMTS9, NCALD, HIBCH, TFF2, RSRC1, COX7A2L, PRUNE2, TP53I11, APBA3, STAB2, HSPB2, KANK4,
RBKS, LONP2, NSG1, DKK2, TXNDC16, FERMT1, NDUFA9, BTK, MYL11, OAS3, PRSS12, PPM1H, ATG3, MLX, SPRR2A, ST6GALNAC5, DRD3, H3-3B, CALD1, KIF20B, PRMT1, IFIT2, FMO2, TIA1, AQP9,
CRABP1, PARD3, PDE2A, ARL4D, STEAP1, TSHZ1, PMVK, RAB20, NDUFA5, FETUB, KLF12, IRF8, CXCL16, STXBP1, PRKCQ, MAPK7, PCP4L1, GALNT14, SOHLH1, XRCC3, ADRA1D, PDE4DIP, ASTN2, NAPEPLD, INSL6,
BLOC1S6, NRM, SEH1L, MMP17, POPDC2, NRG4, PXK, API5, CDC73, MED14, LMO2, CEP68, RCOR1, SPSB2, NLN, SOCS6, PYCARD, EIF2A, NFATC1, NCAPH, ADK, IDH3A, CXCL11, EAF2, SNCG,
AVPI1, ARHGAP29, CAV3, GABRD, RAB8B, POLE, HMGN3, HMGN2, GNAO1, TACC1, MACF1, DDR2, ATXN1, TM4SF4, CAMP, GNL3, STIL, DAP3, UNC5A, NPTXR, CNOT4, NPAS3, DZIP1, MRPL22, WDR54,
PSENEN, CYB561D2, EGFLAM, ZDHHC16, AP3B1, SOCS7, METTL8, CCKBR, GTSE1, ARRB2, DIO1, DLD, RBBP4, GRB2, TMPRSS2, NTS, SLC7A6, LAD1, ACAD11, ARMCX2, TRPM6, CD84, PTBP2, C4BPB, NTNG1,
ARID5A, NDUFB4, HIRIP3, PBX3, SLC25A45, NANOS1, SPSB4, CD5, SLC6A18, AKAP8, ZDHHC14, C2CD2, CABYR, SPAG4, LYPLAL1, LEAP2, BCAM, RSU1, PDPN, NECTIN3, COX6A1, SLC47A1, CD82, PSMA7, TMEM158,
PFN1, TIPIN, CLTC, MEX3B, MYH11, PSME4, RBMS1, THBS4, CSF3, ST6GAL1, GNB1, PIK3CD, PTGER4, F13A1, FOXP3, LBH, HLF, SLC12A4, ITSN1, SLC51B, PPP1R3B, MYL2, UBE2H, CCT7, H1-10,
MERTK, PSMA6, RRBP1, ZYX, MSR1, TBXA2R, TFDP1, ITGB2, PDIA6, KCNA2, MCCC1, SLC6A20, DMRT1, PLCL1, TRAK1, SLC6A14, CNKSR3, GLRX2, ULK2, PEG10, GNG4, HSF2, BAG5, GRM3, POLR1H,
AGFG1, NAPA, PARM1, LYNX1, PDZD2, STRIP2, QKI, NOXO1, AIG1, MC4R, CCDC88A, INHBC, CETN3, KBTBD11, RGS20, SRP9, NUCB1, DYSF, KRT80, MTF2, SP110, NCR1, CPXM2, DENND1A, TEKT1,
CAMKMT, DNAJB14, MRPL39, TAFA5, SLC34A3, STRA13, TXLNA, USP6NL, SALL4, ZNF385B, FUT9, HOXB7, BOLA1, DESI1, HPX, PSMA4, CYP27B1, UBE2I, STC1, TRPC6, HTR3A, CSK, RAD54L, EXOSC2, SGK2,
MID1IP1, DDX21, CRYL1, CDC7, DDX3X, ALOX5, AEN, ARRDC2, SPC24, NR4A2, RPF2, ZNF711, NR4A3, ELN, TSC2, OSMR, PTPRC, SMPD2, TSPAN12, RAPGEF3, PCBP4, FASTK, SCRN1, ITM2C, HLA-E,
CSTF2, CD3E, EYA4, EBI3, MASTL, STEAP3, SURF1, FOLR2, TMEM100, NOD1, RNF213, TANC1, SLC25A11, LYSMD2, ZMPSTE24, MCFD2, NCOA4, PDGFC, SERPINI1, BSCL2, PSMD4, DACT1, RPA1, KCNJ11, PFKFB4,
CDK5R1, RABGAP1L, CDH3, LY86, ENPP3, SYNJ2, SMARCA2, L1CAM, SAA2, F11R, RRS1, BCL2A1, SERPINF1, SFTPB, TRAPPC6A, ILDR2, RNF126, WNT7B, CDHR1, MRPS27, KCNH5, IGDCC3, ADAM23, ANGPTL7, OSBPL11,
PHF5A, TMEM125, ALYREF, MED11, CDX4, ARHGAP4, ORC5, MRPS31, PRPF38A, STMN4, CYFIP2, VAV3, ACY1, H4C3, CST6, CSF2RB, GULP1, DPYSL3, OXCT1, CACNA1A, LMO7, AZGP1, ARHGEF7, RPS15, CGREF1,
RSRP1, SEPHS2, CFH, GAMT, HTATIP2, ZMAT3, MECP2, HTRA1, NFIA, NFIX, TGFBR1, ART4, FKBP14, MAP1A, FBXL20, MRPL18, AP2B1, NRIP3, PNPO, CD99L2, AHCTF1, MAMDC2, PIK3IP1, RSL1D1, ARHGAP24,
CUX2, ARPC4, SLC30A10, SYTL2, TFCP2L1, NELFE, RASSF5, WWC1, ARPP21, CRLS1, RALGAPA1, PEX13, EFNA5, C1QTNF4, LRR1, CCR9, PHLDB2, LDB3, DAPK1, AXL, NAP1L1, CYP11B1, PPP2CA, ITGAL, NBL1,
XRCC6, PFN2, RGCC, FXYD5, KNSTRN, PSMC1, PPP3R1, IDO1, TACSTD2, PPP2R2B, RPN2, PRNP, GNRH1, TNNI3, MIR21, TCOF1, KCNA1, GLIPR2, ABLIM3, SLN, MIR22HG, AKR1B1, EPRS1, PXMP4, TMCC1,
PITPNA, GABRP, TAF9, GSTO2, APLP1, NSFL1C, RDH10, EZH1, NDUFB6, SP4, EIF1AX, LONRF3, TOR1B, CCDC85B, CLEC11A, ERMP1, PRODH2, RALGPS2, TMEM98, SLC25A19, TIMM13, SAA4, HNF1B, CARMIL1, GCA,
PLA2G6, FANCG, LRP8, LIN7A, CBX5, GART, HDAC4, CLIC1, PRF1, FZD1, RPL31, ITIH4, NDUFV2, CARTPT, CBLB, PPBP, SLC16A10, BMF, PRKCH, PLCB4, CCS, DLC1, MT-CO1, HLA-F, ALG3,
PLA2G12B, MRPL11, GRIN3B, ALPG, TMEM62, TMEM108, EIF4E3, AKAP11, OMA1, HLA-DMA, SLIT1, HOXB4, PLA2G10, TMC6, RNF2, ARHGEF19, MSC, TRIL, FGD5, TMEM144, THUMPD1, ARPC3, MRPS33, SPATA2L, TMPRSS4,
CAPN9, TXN2, SMAD4, PML, LTB, TJAP1, DRG2, HOXC8, DMBX1, SEC61A1, GSDME, HNRNPU, PINK1, TM7SF2, ASL, MAP2K5, SP3, BMP1, SFXN1, COL8A1, PSMC6, E2F7, POLA2, DNM1L, MSX1,
NR0B1, HIVEP1, XRCC5, SORD, EIF5A, ARHGDIA, GUCY1A1, CFP, ADAM12, GAS2L3, ALG2, ANAPC5, BCL2L13, FCHSD2, THYN1, DAPK2, SMAD9, CLIC5, H2AZ2, ACAA1, SMYD3, PRPF8, SBK1, PFKFB2, IGF2BP3,
LFNG, MIDN, CCT8, GABRA5, XCL1, TAOK3, PHB2, SUV39H1, HPCAL4, TAOK1, SCARA5, APH1B, CD2AP, PPFIBP2, ACO2, PGAM1, HMGA1, RCAN1, SPTAN1, ALDOB, NFIB, FANCI, TGFB1I1, FADS3, TWIST1,
DHRS2, RAB14, BHLHE41, ART5, SCUBE2, ZNF148, POU2AF1, CPA5, PACC1, MIR93, MYL12B, MSTN, CHAD, NDFIP1, FXYD7, EMC3, GPR153, GORASP2, ITGB1BP2, ATOH8, NUDT18, SLC30A9, ECEL1, PDE6D, STRN4,
CAPN5, TMOD2, MPDU1, EXT2, KLHL8, ARFGEF3, FAM120B, TBC1D2B, NUP133, TCF15, NUDT21, PSTPIP1, SLC44A3, HAUS8, SLC39A3, PTGR3, CTR9, FGD6, CD7, MAZ, MPPED2, ZBTB22, SRD5A1, LYAR, RPL12,
ABI1, CPA1, CHSY1, KRT10, IPO4, RHBDF1, DGAT1, SDC3, SP5, NAA15, SLC39A7, HSD3B7, AGTPBP1, TNFSF14, COBL, SEPTIN4, PPP2R5E, PTPRS, CCR1, WIPF1, SYT12, COL13A1, KCND3, HR, PDHB,
FSHR, STK11, OGA, GPT2, DBF4, TPM2, RBBP6, NDUFS1, SLCO4A1, STK39, UPP1, IDH2, TRH, UGT2B7, SERPINA1, BEX2, MPC1, SNRPD1, ANAPC1, PPAN, RGS8, HOXA5, DOCK9, GRIA4, RNF128,
MR1, TOB2, PALMD, ARMCX3, RHBDF2, CD302, KIF14, GPRC5B, ATP2A3, GNAZ, SLC44A4, CIT, WSB2, RFTN1, PNISR, NME3, PLIN1, DEDD, ROBO1, CYB5R1, ATP5MG, MEG3, FAR1, PTPRN2, NDUFV1,
RPL24, CALM2, RGS1, PFKM, CCNC, ELL2, CSNK2A2, PBX1, ETFB, SLC25A1, DUSP2, MXRA5, ARHGAP6, NKIRAS2, CA5B, TPPP, BORCS5, AP4S1, KHNYN, ARTN, RASA4, RGS7, MIR29C, WWC2, ADAM2,
PGS1, TMEM54, PRPF6, CD8B, PIF1, GEMIN2, SLC35E3, NAGLU, CLEC14A, AFF1, PARP16, ETNK2, NAA10, PACS1, MYBPC2, G3BP2, ZDHHC7, RAB1B, NETO1, CRLF3, MRPL3, POLR2L, C1QTNF3, TMEM119, TMPRSS6,
NDUFB11, MRTFA, TMOD4, AQP4, ACTN1, HNMT, RFC5, SERINC3, SHMT2, HHIPL2, PGM1, SGMS1, DBN1, CAD, CCT3, ENPEP, MBL2, BCL10, MYH9, EPAS1, FOXN3, ACSS1, ZFHX4, IFI35, TMTC2,
CNBP, ITGB7, SEC14L1, DARS1, HLTF, NDUFA13, HSPB7, RPIA, REV1, MXD3, PDE10A, GEMIN4, CREB5, RASGRF1, NMU, RBM5, ATP1B2, ATG12, NEAT1, DHX58, SEMA6A, PEMT, FOXD1, MLLT3, RPS11,
RPS14, TNFRSF14, PIK3CB, KDM4B, FAIM, PANK1, SYP, CKM, CD80, UGT1A10, ARL6IP5, ANKRD12, CACNA1C, MDH2, LSP1, CS, CCNA1, IL6R, CASQ2, KLHL14, GTF2H3, HAND2, DDX25, ISL1, SORCS2,
ISY1, KLHL9, AMMECR1L, SHOX2, COIL, ONECUT2, ACSM5, SLC24A2, TULP4, KCNJ10, PRXL2A, SMG1, HOXD10, POGLUT2, P3H2, PROM2, SENP7, CDK10, HAUS7, CPT1C, BICDL1, DEGS2, RAB18, PKNOX2, DIPK1A,
HYI, KCNG1, RBM43, ARMC10, WBP1L, TMEM106A, PDK3, PYY, CCAR1, ZFPM1, ZMIZ1, ARHGAP22, DDX39A, PAFAH1B3, CELSR2, INPP5A, PAPSS1, STK38, TNFSF13, SEMA3B, SEPTIN11, GPM6B, MRC1, AKR1C1, CHORDC1,
PDE4D, WT1, DMD, DCXR, HMBS, ENTPD5, FTH1, SERPIND1, RHOC, TRAF6, CNN3, LAMC1, VTN, EIF4A2, GLA, UPK1A, KLHL11, CTSW, ZNF423, YAF2, PTCHD4, ALOX12P2, PALD1, BMP8B, SRGAP3,
HCP5, PKD2L1, ALX1, SPAG6, HECTD4, MLANA, TUBGCP4, PTPN12, GCNT3, MACROD1, ADCY9, FLRT2, LHX2, PPID, FGR, KPNA3, TRIM28, ABHD3, PPFIBP1, REEP5, PMS2, BPTF, FOXJ1, TMEM140, MAGED2,
DRAM1, TPBG, UQCRFS1, EPS8L2, COQ10B, RNF13, GPATCH4, ZMYND8, SRPRA, NAT1, HTR1B, MYCN, MRPS2, SLC38A6, UBAC1, TSPYL4, RRP9, IGSF3, PPHLN1, IL3RA, PCDH19, POLR3G, ICAM3, VNN3P, ARHGAP20,
MRPS25, MGAT3, MED30, BCAS1, FER, SYTL5, FAM171B, RAC3, CLCN4, RRP15, AGFG2, SLC44A2, PLEKHB2, SH3BGRL2, CCBE1, MICALL2, CTRL, CDH6, CPPED1, SIN3B, HAPLN2, TMEM41B, PPM1E, TAF12, RASD2,
TMEM42, GGTA1P, PDS5B, NTM, PTGR1, SERPINB5, ADORA3, PLS3, IVL, PTGER1, CCT2, EIF4A1, C9, PTPN13, PSMD11, GCGR, INPP1, HTR1D, HDGF, ABTB2, GRK6, RAP1GAP, RGS19, CSF2RA, MFN1,
NDUFB2, TAX1BP1, LGR5, SLC28A2, IFI44L, EHD1, SCG5, TBX21, AGL, DAD1, CNTN1, CD70, ABHD14B, ROCK2, NPHS1, AS3MT, IHH, SMC4, RRM2B, TDO2, SSTR2, BCAR1, CBR3, NCOR1, PABIR2,
ATP10A, MUC13, TUBB, TCEA1, PLA2G4C, PRRX2, TCIM, CXCL3, TNNT2, PLEKHG3, P2RY4, TCF25, CHST1, TFAP4, CEMIP, LAPTM4B, EPDR1, ADAM22, KLHL29, CHRDL1, PRPF18, PGGT1B, UBASH3B, EIF1AY, ADAT2,
MDFIC, SUSD4, SUSD2, SIRT5, SAP30L, GRHL3, ELF2, ATP6AP1, RAB43, SIN3A, UACA, HSPA12A, PELI2, MYO5C, ALPI, PIMREG, SYT1, CDC42EP3, PAQR9, EFHD2, PKIB, ARL4A, FUS, BAG2, PUS1,
JUP, CDC27, ADCYAP1, ITIH3, ZFAND5, MPZ, SLC37A4, GNAQ, PHEX, TFR2, SFXN2, NME7, CHRNE, ACE2, RAB32, GPX7, RPRML, ELP5, HS6ST3, GEMIN7, NAA16, TSLIG1, KCNC4, CCDC15, LRP1B,
PPIL6, ELOVL4, EDARADD, KIFC1, GLO1, CCL17, KRT1, FHIT, MITF, SLC5A1, ATG5, ADAM19, MAP7, LIMCH1, ENTPD1, PXMP2, HDAC6, MAP3K12, HS3ST1, KIF4A, MGAT2, CPOX, TCF12, NRGN, SLIT3,
NPL, CENPM, MYO1E, LGALS7, RASSF4, TUFT1, DTNA, TJP3, NDUFA3, SLBP, HES5, CXXC5, OSBPL1A, SNRK, CBFB, COX8A, PCCA, ASB12, HOXA11, CRYZL1, FOXF1, ADAP2, SLC25A32, TCAP, KCMF1,
SNED1, PKIG, RPS25, WDR5, COMMD10, CD59, NOP53, TP53BP2, DDX60, CSNK1A1, TM9SF2, ACVR2A, PDCD6, FZD3, CARD6, PHYHD1, KLHL23, BRAP, SMARCB1, TRAF2, HACD2, HACD4, ANKRD44, ANKRD46, RBM38,
ABCA6, ABCA7, DDX20, ARSG, SUSD3, FMN2, GABRA3, THRAP3, GLYAT, ELMO2, SYBU, LIPH, GIP, SOX7, SEC61G, RBBP9, VASH1, DMXL2, PODXL, TMEM38B, MRPL33, MYOCD, RNF144A, TSPAN3, CYP4F3,
ASB2, CSGALNACT1, BNC2, LDB2, GPX8, PRKAR2A, CRHR2, BDH2, KRT13, ACVR2B, NOP58, CTNND1, RCN1, CENPI, ADRM1, SARS1, KCNJ6, RPS15A, TINF2, SLC25A13, CDC42BPA, FRMD4A, TPP2, YPEL5, NTF3,
PDXK, IL13RA1, MT1G, PSMC4, FKBP1A, GABBR1, TRADD, SYT5, LHX8, USP10, SMIM14, STIM1, LIN7C, ZFPM2, CDH16, MRM3, PTPA, DNAJA3, DR1, GTPBP1, CHL1, CDC45, MEP1B, AVPR1B, PTPN18,
DENND2D, MOK, DYNLT3, MRPS18A, NRARP, CLIC6, ACOX3, TMX4, RAD1, MFNG, LANCL1, ORMDL3, OTULINL, SMPDL3B, LTBP3, LRP11, CDC37L1, ECI2, PRR16, ANKRD28, STK24, UBE2E2, SUGT1, DAG1, PLAC8,
SLC4A7, MYCBP2, CSTA, STARD4, GNB2, TRAF5, DYRK2, ZAP70, CTNNAL1, HIBADH, EDEM1, SPINK1, IKBKE, PLEC, GOLGA4, RAB4A, ARF6, ATG7, DECR2, YAP1, ENTR1, KBTBD7, SUPT4H1, LINC00312, CYS1,
HSD17B14, PWWP2B, UGT3A1, MED23, RAPSN, GIMAP1, SSPOP, PLCH1, MRPL52, ISM1, TMEM120B, TAF1A, CYB5D1, SLC18A2, HAMP, NOX1, WARS1, ALDH7A1, AKAP9, GATA2, NAT2, GPC3, VSNL1, MLXIPL, RANGAP1,
SLC6A12, HPD, RABGGTB, CUX1, SDHB, PGM3, DBT, CENPK, NCEH1, UTRN, XAF1, IRF3, PAK2, ITPR2, PDE4A, MAP3K14, AKR1A1, PEBP1, BAG1, CES3, APCS, OSR1, FAM149A, MARK1, LSM6,
CTSA, MRPL16, CHKB, DNAJC15, HNRNPM, SLC6A15, KLHL5, AMFR, PPCS, DDX50, MYRIP, EYA2, SPDEF, TTC9, TIMM8A, CELA1, CA13, NT5C2, PID1, C4A, LYST, CTHRC1, BPGM, SEPTIN6, CD2,
COL10A1, OASL, PTPRM, FIGN, PIK3AP1, NAV1, CREB3L1, TRIM38, FKBP8, REC8, MORC3, SEC11C, PLS1, MDN1, LGI1, BYSL, SOX6, PPM1K, PAN2, IL17A, ABLIM1, NEIL3, APOC2, SYN2, SMAD6,
REEP6, PRKAR1A, GMFB, TRPV2, RNPEP, BST2, HJURP, HMGA2, ADH4, ART1, CASQ1, LDLRAD3, GLRB, EIF3K, RPUSD2, B3GALT2, OLFM4, MRPL55, PROKR1, SPAG16, SLC41A1, VGLL2, MIR25, SLC17A9, CCDC3,
SVIP, SLC9B2, POT1, MED8, FBXW9, ASCC2, COL26A1, NBEA, GOLGA1, MAD2L1BP, SCYL1, AHRR, OGDH, CRTAP, SYT4, ZCCHC24, ABI2, ADCY1, GALNS, LIN7B, TMEFF2, CBX6, SERINC5, DVL2, ZNRF1,
HDAC7, NANS, H2AJ, FBXO31, NFS1, MYL12A, NAP1L5, RAB8A, MYBPH, ITPA, LHX6, ARHGEF26, CDK12, SMIM3, RPL36, SPRR1B, TTL, SART1, PRMT7, CHRND, RYR3, SRR, WDR36, SLC25A12, FAM43A,
PHKA2, IL27RA, NDN, YPEL3, PPP3CB, ADRA2C, FUBP1, KCNA5, CD28, PLEKHF1, CHRNA2, ACADSB, SSR1, JMJD6, SPTLC2, DHRS7, ACTR3, MARCKSL1, TYRP1, CACNA1D, SLC15A2, SLC26A2, SQOR, AJUBA, LTC4S,
OAF, CES2, IL33, FGFR4, C4orf46, IL3, CMPK1, GIMAP3P, UBE2QL1, JPT1, SH3KBP1, SLC25A37, PLAA, APOM, NOP56, DHODH, GGH, TNFSF4, C1R, CX3CR1, RDH11, ARHGAP11A, SPRY4, NPPC, NTRK3,
CLIP1, CLGN, MSX2, PPP2R2A, UCHL1, NFAT5, DBH, CD47, COBLL1, GHITM, CKMT2, HOXA2, SSB, PHF1, NPTN, CLIC3, CHN1, RORB, KCNJ12, DGKG, CENPW, EPHB3, VAMP5, ORAI1, NME6,
MUC2, TRIM13, DMPK, HSBP1, SORBS3, CDC42EP2, NDE1, FGFR1OP2, PDZRN3, GNL3L, CLEC4D, TMEM50B, AP3M2, FNDC5, FUT4, NAE1, PDE8A, CD22, HSPBAP1, COQ7, MFAP3L, ANKRD17, UBE2V2, CYP2U1, ELMO1,
SNX9, ATE1, TRIM14, PLEK, CDK5RAP2, CMTM7, RHOBTB2, SH3PXD2A, DEPDC7, C1QTNF5, DDIAS, SLC2A8, FMO4, HEYL, TNNC2, GPR37, MGST2, PDP1, NR6A1, NUMBL, CRISPLD1, COPS8, NANOG, ANP32E, TLCD5,
TMEM139, MRPS15, CXCR3, ZNRF2, NOG, CNTF, LETMD1, FZD4, DDX5, TNFRSF10C, KCNK15, TMEM88, PLCE1, SSH1, ARHGEF25, MICAL2, UBE2B, TM4SF5, CPNE2, COX7C, IRF6, JAGN1, CD48, DGUOK, CNOT1,
MRPL37, SLC35A4, ACTL6A, MIOS, ASB6, NEURL2, BEND5, TRAF7, E4F1, FGFBP3, PDIK1L, ASB3, GABRB3, ERP29, HNRNPA2B1, NACC2, TSPAN13, AMMECR1, APBB1, NUS1, ITM2A, WDR45, OTUD7B, AP3M1, KCNS3,
TTLL12, MGAT1, PURB, TMX1, GRIK1, HNRNPH3, SLC25A22, NXN, PRKX, CCDC86, B3GNT5, GNG12, GFPT2, RAP2A, UNC13B, RAB12, RCBTB2, RCL1, BABAM2, ZC3H11A, GOLGA2, PMPCB, MIR200B, RPL18, SRP72,
KIF5C, BCL11B, C3AR1, VGF, PLOD3, HCK, SLC11A1, DFFB, ATP5PD, ERCC6L, SET, PLPP1, NME4, SLC5A6, VAT1, IQGAP2, ALDH9A1, EIF4B, ATP7A, LRP1, ABCG5, ITGA7, HNRNPA1, LAMP3, RHEB

Set: Weight Gain
Link: http://ctdbase.org/detail.go?type=disease&acc=MESH:D015430
